Organism: Saccharomyces cerevisiae S288C
Source: Gene Ontology annotations
Aspect: biological process
Evidence codes: IBA biological aspect of ancestor; IEA electronic annotation

Genes annotated directly (4):
- BUD2 (GTPase-activating protein BUD2): involved in, IBA
- CDC55 (protein phosphatase 2A regulatory subunit CDC55): involved in, IEA
- IRA1 (GTPase-activating protein IRA1): involved in, IBA
- IRA2 (Ras GTPase activating protein IRA2): involved in, IBA

Further genes annotated to more specific terms (139):
- AIT1 (Ait1p)
- AKR1 (palmitoyltransferase AKR1)
- ASA1 (Asa1p)
- ASF1 (nucleosome assembly factor ASF1)
- BAG7 (GTPase-activating protein BAG7)
- BCY1 (cAMP-dependent protein kinase regulatory subunit BCY1)
- BEM1 (phosphatidylinositol-3-phosphate-binding protein BEM1)
- BEM2 (GTPase-activating protein BEM2)
- BEM3 (GTPase-activating protein BEM3)
- BFA1 (Bfa1p)
- BIR1 (survivin)
- BUB2 (Bub2p)
- CDC24 (Rho family guanine nucleotide exchange factor CDC24)
- CDC28 (cyclin-dependent serine/threonine-protein kinase CDC28)
- CDC37 (Hsp90 co-chaperone CDC37)
- CDC5 (polo kinase CDC5)
- CDC60 (leucine--tRNA ligase CDC60)
- CDH1 (Cdh1p)
- CLA4 (serine/threonine protein kinase CLA4)
- CMR1 (Cmr1p)
- CYR1 (adenylate cyclase)
- DCR2 (phosphoprotein phosphatase)
- DSE1 (Dse1p)
- EGO2 (Ego2p)
- ETT1 (Ett1p)
- FAR10 (Far10p)
- FAR11 (Far11p)
- FAR3 (Far3p)
- FAR7 (Far7p)
- FAR8 (Far8p)
- FIN1 (Fin1p)
- FMP45 (Fmp45p)
- FUS3 (mitogen-activated serine/threonine-protein kinase FUS3)
- GEA1 (Arf family guanine nucleotide exchange factor GEA1)
- GEA2 (Arf family guanine nucleotide exchange factor GEA2)
- GPB1 (Gpb1p)
- GPB2 (Gpb2p)
- GTR1 (Rag GTPase GTR1)
- GTR2 (Gtr2p)
- HOS2 (histone deacetylase HOS2)
- HSF1 (stress-responsive transcription factor HSF1)
- IML1 (GTPase-activating protein IML1)
- INO80 (chromatin-remodeling ATPase INO80)
- IPL1 (aurora kinase)
- ISC1 (inositol phosphosphingolipid phospholipase)
- ISW1 (chromatin-remodeling ATPase ISW1)
- KIN1 (serine/threonine protein kinase KIN1)
- KIN2 (serine/threonine protein kinase KIN2)
- KRE28 (Kre28p)
- LRG1 (GTPase-activating protein LRG1)
- LST4 (Lst4p)
- LST7 (Lst7p)
- MAD1 (coiled-coil domain-containing protein MAD1)
- MEH1 (Meh1p)
- MID2 (Mid2p)
- MND2 (Mnd2p)
- MNL1 (alpha-1,2-mannosidase MNL1)
- MSG5 (tyrosine/serine/threonine protein phosphatase MSG5)
- MTC5 (Mtc5p)
- NBL1 (borealin)
- NBP2 (adaptor protein NBP2)
- NPR2 (nitrogen permease regulating protein NPR2)
- NPR3 (Npr3p)
- PBP1 (Pbp1p)
- PDE1 (3',5'-cyclic-nucleotide phosphodiesterase PDE1)
- PDE2 (3',5'-cyclic-nucleotide phosphodiesterase PDE2)
- PDI1 (protein disulfide isomerase PDI1)
- PHO80 (Pho80p)
- PHO85 (cyclin-dependent serine/threonine-protein kinase PHO85)
- PIB2 (Pib2p)
- PMA1 (H(+)-exporting P2-type ATPase PMA1)
- PMT1 (dolichyl-phosphate-mannose-protein mannosyltransferase PMT1)
- PMT2 (dolichyl-phosphate-mannose-protein mannosyltransferase PMT2)
- PMT3 (dolichyl-phosphate-mannose-protein mannosyltransferase PMT3)
- PMT4 (dolichyl-phosphate-mannose-protein mannosyltransferase)
- PMT5 (putative dolichyl-phosphate-mannose-protein mannosyltransferase PMT5)
- PPG1 (putative serine/threonine-protein kinase PPG1)
- PPH21 (phosphoprotein phosphatase 2A catalytic subunit PPH21)
- PPH22 (phosphoprotein phosphatase 2A catalytic subunit PPH22)
- PPH3 (phosphoprotein phosphatase PP4 catalytic subunit PPH3)
- PPQ1 (protein-serine/threonine phosphatase)
- PSR1 (phosphatase)
- PSR2 (putative phosphatase)
- PSY2 (Psy2p)
- PSY4 (Psy4p)
- PTC1 (type 2C protein phosphatase PTC1)
- PTC2 (type 2C protein phosphatase PTC2)
- PTC3 (type 2C protein phosphatase PTC3)
- PTP2 (tyrosine protein phosphatase PTP2)
- PTP3 (tyrosine protein phosphatase PTP3)
- PXL1 (Pxl1p)
- RAD53 (serine/threonine/tyrosine protein kinase RAD53)
- RHB1 (putative GTPase RHB1)
- RSR1 (Ras family GTPase RSR1)
- RTC1 (Rtc1p)
- RTS3 (Rts3p)
- RTT107 (Rtt107p)
- SAC7 (GTPase-activating protein SAC7)
- SDP1 (mitogen-activated protein kinase tyrosine protein phosphatase SDP1)
- SEA4 (Sea4p)
- SEC13 (GTPase-activating protein SEC13)
- SEC7 (Arf family guanine nucleotide exchange factor SEC7)
- SEH1 (Seh1p)
- SIF2 (Sif2p)
- SIT4 (type 2A-related serine/threonine-protein phosphatase SIT4)
- SKM1 (putative serine/threonine protein kinase SKM1)
- SKN7 (kinase-regulated stress-responsive transcription factor SKN7)
- SLI15 (Sli15p)
- SLM4 (Slm4p)
- SLX1 (endonuclease)
- SLX4 (Slx4p)
- SLY1 (syntaxin-binding protein)
- SNT1 (Snt1p)
- SPS18 (Sps18p)
- SRV2 (adenylate cyclase-binding protein)
- SSK1 (mitogen-activated protein kinase kinase kinase SSK1)
- STE20 (mitogen-activated protein kinase kinase kinase kinase STE20)
- STE5 (Ste5p)
- SYT1 (Arf family guanine nucleotide exchange factor SYT1)
- TAP42 (Tap42p)
- TEL2 (Tel2p)
- TEP1 (putative phosphatidylinositol-3,4,5-trisphosphate 3-phosphatase)
- TFS1 (Tfs1p)
- TIF4631 (translation initiation factor eIF4G)
- TIP41 (Tip41p)
- TOR2 (phosphatidylinositol kinase-related protein kinase TOR2)
- TTI1 (Tti1p)
- TTI2 (Tti2p)
- VAM6 (Vam6p)
- VPS35 (retromer subunit VPS35)
- VPS501 (sorting nexin family protein)
- VPS64 (Vps64p)
- WHI2 (Whi2p)
- YAP1 (DNA-binding transcription factor YAP1)
- YBR053C (regucalcin)
- YEL1 (Arf family guanine nucleotide exchange factor YEL1)
- YLR179C (uncharacterized protein)
- YPT1 (Rab family GTPase YPT1)
- ZEO1 (Zeo1p)

GO term: regulation of intracellular signal transduction
Any process that modulates the frequency, rate or extent of intracellular signal transduction.
Identifier: GO:1902531
Synonyms: regulation of intracellular signaling cascade; regulation of intracellular signaling chain
Parent terms: is a regulation of signal transduction
Regulates: regulates intracellular signal transduction
Child terms with annotated genes: regulation of TOR signaling (42); regulation of hippo signaling (1); regulation of MAPK cascade (24); regulation of calcium-mediated signaling (3); regulation of small GTPase mediated signal transduction (32); regulation of phosphatidylinositol 3-kinase/protein kinase B signal transduction (1); regulation of stress-activated protein kinase signaling cascade (8); regulation of cAMP/PKA signal transduction (2); regulation of endoplasmic reticulum unfolded protein response (17); regulation of cell cycle checkpoint (28); negative regulation of intracellular signal transduction (52); positive regulation of intracellular signal transduction (44); regulation of SREBP signaling pathway (1)
